positive regulation of pigment cell differentiation
Homo sapiens, Harmonizome dataset GO Biological Process Annotations

Any process that activates or increases the frequency, rate or extent of pigment cell differentiation. (Gene Ontology, GO_0050942)

Link: http://amigo.geneontology.org/amigo/term/GO:0050942
Set type: biological process
Association: gene-biological process associations from curated gene annotations
Measurement: association by literature curation

Genes (7):
ADAMTS20 ADAMTS9 BCL2 BLOC1S5 BLOC1S6 KITLG ZEB2
